positive regulation of activation-induced cell death of T cells
Rattus norvegicus, Gene Ontology annotations

Any process that activates or increases the frequency, rate or extent of activation-induced cell death of T cells.

Identifier: GO:0070237
Synonyms: positive regulation of activation-induced cell death of T lymphocytes; positive regulation of activation-induced cell death of T-cells; positive regulation of activation-induced cell death of T-lymphocytes; up regulation of activation-induced cell death of T cells; up-regulation of activation-induced cell death of T cells; upregulation of activation-induced cell death of T cells
Parent terms: is a positive regulation of immune system process; is a positive regulation of T cell apoptotic process; is a regulation of activation-induced cell death of T cells
Regulates: positively regulates activation-induced cell death of T cells
Aspect: biological process
Evidence codes: ISO sequence orthology

Genes annotated directly (2):
- Cd47 (Cd47 molecule): involved in, ISO
- Tgfb2 (transforming growth factor, beta 2): acts upstream of or within, ISO
